Organism: Rattus norvegicus
Source: Rat Genome Database disease ontology annotations
Evidence codes: ISO sequence orthology

Genes annotated directly (1):
- Stt3b (STT3 oligosaccharyltransferase complex catalytic subunit B): ISO from OMIM; ISO from ClinVar PMID:25741868

Disease: congenital disorder of glycosylation Ix
A congenital disorder of glycosylation I that is characterized by intrauterine growth retardation, microcephaly, failure to thrive, developmental delay, intellectual disability, hypotonia, seizures, optic nerve atrophy and respiratory difficulties and has material basis in homozygous mutation in the STT3B gene on chromosome 3p23.
Identifier: DOID:0080573
Synonyms: CDG1X; CDG Ix; CDGIx; congenital disorder of glycosylation 1x; congenital disorder of glycosylation type 1X; congenital disorder of glycosylation, type Ix
Parent terms: is a congenital disorder of glycosylation type I; is a autosomal recessive disease; is a thrombocytopenia
